ejaculatory bulb
Drosophila melanogaster, FlyBase phenotype annotations (phenotypic class, or the anatomical structure affected)

Bilaterally symmetric structure with two anterior and two posterior lateral lobes, a sclerotized rod-like apodeme arising from its upper side and muscles fibers radiating from the end of the rod to the side walls. The anterior ejaculatory duct enters the bulb on the upper side and the posterior ejaculatory duct arises between the paired projections on the opposite side. The walls of the bulb consists of a thick columnar epithelium lined with a well developed intima, enclosing a chamber filled with clear viscous fluid.

Identifier: FBbt:00004962
Synonyms: sperm pump
Parent terms: is a male-specific anatomical entity; is a multicellular structure; part of ejaculatory duct
Child terms with annotated genes: ejaculatory bulb apodeme (1)

Genes whose perturbation gives this phenotype (1):
- Pvf1 (PDGF- and VEGF-related factor 1): Pvf1<EP1624> PMID:15602694; Pvf1<LP23semil1> PMID:15602694

Further genes annotated to more specific terms (1):
- hh (hedgehog)
